serotonin uptake
Mus musculus, Gene Ontology annotations

The directed movement of serotonin into a cell, typically presynaptic neurons or glial cells. Serotonin (5-hydroxytryptamine) is a monoamine neurotransmitter occurring in the peripheral and central nervous systems.

Identifier: GO:0051610
Synonyms: 5-HT uptake; 5-hydroxytryptamine uptake; 5HT uptake; serotonin import
Parent terms: is a organic hydroxy compound transport; is a nitrogen compound transport; is a neurotransmitter reuptake
Aspect: biological process
Evidence codes: IBA biological aspect of ancestor; IDA direct assay; IEA electronic annotation; IMP mutant phenotype; ISO sequence orthology; ISS sequence or structural similarity

Genes annotated directly (9):
- Slc22a2 (solute carrier family 22 (organic cation transporter), member 2): involved in, IEA; ISO
- Slc22a3 (solute carrier family 22 (organic cation transporter), member 3): involved in, IEA; ISO
- Slc18a2 (solute carrier family 18 (vesicular monoamine), member 2): involved in, ISO; IEA
- Slc18b1 (solute carrier family 18, subfamily B, member 1): involved in, ISS
- Slc18a3 (solute carrier family 18 (vesicular monoamine), member 3): involved in, ISO
- Slc18a1 (solute carrier family 18 (vesicular monoamine), member 1): involved in, IDA PMID:21712771; ISO; IEA
- Slc29a4 (solute carrier family 29 (nucleoside transporters), member 4): involved in, IMP (occurs in brain) PMID:20858707; IMP (has input serotonin; occurs in choroid plexus) PMID:23255610; IEA; ISO
- Slc6a4 (solute carrier family 6 (neurotransmitter transporter, serotonin), member 4): acts upstream of or within, ISO PMID:16024787 | involved in, IDA PMID:17452640; IMP (occurs in brain) PMID:20858707; IMP PMID:9547354; IBA; 2 more
- Slc22a1 (solute carrier family 22 (organic cation transporter), member 1): involved in, ISO; IEA
